Organism: Aspergillus nidulans FGSC A4
Source: Gene Ontology annotations
Aspect: molecular function
Evidence codes: IEA electronic annotation

Genes annotated directly (1):
- ANIA_06112 (aminophospholipid-translocating P4-type ATPase DRS2): enables, IEA

GO term: phosphatidylserine floppase activity
Catalysis of the movement of phosphatidylserine from the cytosolic to the exoplasmic leaflet of a membrane, using energy from the hydrolysis of ATP.
Identifier: GO:0090556
Synonyms: phosphatidylserine floppase activity (cytosolic to exoplasmic leaflet)
Parent terms: is a floppase activity
